Organism: Mus musculus
Source: Gene Ontology annotations
Aspect: molecular function
Evidence codes: IBA biological aspect of ancestor; IDA direct assay; IEA electronic annotation; IGI genetic interaction; IMP mutant phenotype; ISO sequence orthology; ISS sequence or structural similarity; TAS traceable author statement

Genes annotated directly (29):
- Ube2k (ubiquitin-conjugating enzyme E2K): enables, TAS PMID:10873389; IEA; ISO; IBA
- Ube2n (ubiquitin-conjugating enzyme E2N): contributes to, IDA PMID:12039045; IDA PMID:22797923 | enables, IDA PMID:22424771; IDA PMID:28039360; IEA; ISS; 2 more
- Ube2q2l: enables, IEA
- Ube2h (ubiquitin-conjugating enzyme E2H): enables, IGI with Trim72 PMID:23965929; IEA; ISS; IBA; 1 more
- Ube2v1 (ubiquitin-conjugating enzyme E2 variant 1): contributes to, IGI with Ube2n PMID:14406273; IDA PMID:22797923
- Ube2d1 (ubiquitin-conjugating enzyme E2D 1): enables, IDA PMID:22797923; IEA; ISO; ISS; 2 more
- Ube2d2b (ubiquitin-conjugating enzyme E2D 2B): enables, IEA; ISS; IBA
- Ube2a (ubiquitin-conjugating enzyme E2A): enables, IGI with Ubr3 PMID:17462990; IEA; ISO; ISS; 1 more
- Birc6 (baculoviral IAP repeat-containing 6): enables, IDA PMID:9628897; IEA; IBA
- Ube2w (ubiquitin-conjugating enzyme E2W (putative)): enables, IDA PMID:21229326; IDA PMID:21855799; IEA; ISS; 3 more
- Ube2j2 (ubiquitin-conjugating enzyme E2J 2): enables, IEA; ISO; ISS; IBA
- Ube2z (ubiquitin-conjugating enzyme E2Z): enables, IMP (has input Ube3a) PMID:23499007; IEA; IBA
- Ube2u (ubiquitin-conjugating enzyme E2U (putative)): enables, IBA
- Ube2dnl2 (ubiquitin-conjugating enzyme E2D N-terminal like 2): enables, IEA; IBA
- Ube2dnl1 (ubiquitin-conjugating enzyme E2D N-terminal like 1): enables, IEA; IBA
- Ube2d2a (ubiquitin-conjugating enzyme E2D 2A): enables, IEA; ISO; ISS; IBA; 1 more
- Taf1 (TATA-box binding protein associated factor 1): enables, ISO
- Ube2e3 (ubiquitin-conjugating enzyme E2E 3): enables, IDA PMID:8576256; IEA; IBA; ISO
- Ube2l6 (ubiquitin-conjugating enzyme E2L 6): enables, IEA; IBA
- Ube2q1 (ubiquitin-conjugating enzyme E2Q family member 1): enables, IDA PMID:18511602; IEA; IBA
- Ube2e1 (ubiquitin-conjugating enzyme E2E 1): enables, IGI with Neurl3 PMID:15936721; IDA PMID:25018020; IDA PMID:8576256; IEA; 2 more
- Ube2d3 (ubiquitin-conjugating enzyme E2D 3): enables, IEA; ISO; ISS; IBA; 1 more
- Aktip (AKT interacting protein): enables, IBA
- Ube2b (ubiquitin-conjugating enzyme E2B): enables, IGI with Ubr2 PMID:14585983; IGI with Ubr3 PMID:17462990; IDA PMID:17720710; IEA; 2 more
- Ube2l3 (ubiquitin-conjugating enzyme E2L 3): enables, IDA PMID:10501966; IDA (has input Ube3a) PMID:23499007; IEA; ISO; 1 more
- Ube2q2 (ubiquitin-conjugating enzyme E2Q family member 2): enables, IDA PMID:16760379; IEA; IBA
- Ube2g2 (ubiquitin-conjugating enzyme E2G 2): enables, IDA PMID:17310145; IDA PMID:19103148; IEA; ISO; 2 more
- Cdc34 (cell division cycle 34): enables, IDA PMID:10230407; IEA; ISO; IBA
- Cdc34b (cell division cycle 34B): enables, IEA; IBA; ISO

Genes annotated directly: enables, IEA; ISO; IBA (9):
- Ube2c (ubiquitin-conjugating enzyme E2C)
- Ube2e2 (ubiquitin-conjugating enzyme E2E 2)
- Ube2g1 (ubiquitin-conjugating enzyme E2G 1)
- Ube2j1 (ubiquitin-conjugating enzyme E2J 1)
- Ube2o (ubiquitin-conjugating enzyme E2O)
- Ube2ql1 (ubiquitin-conjugating enzyme E2Q family-like 1)
- Ube2r2 (ubiquitin-conjugating enzyme E2R 2)
- Ube2s (ubiquitin-conjugating enzyme E2S)
- Ube2t (ubiquitin-conjugating enzyme E2T)

GO term: ubiquitin conjugating enzyme activity
Isoenergetic transfer of ubiquitin from one protein to another via the reaction X-ubiquitin + Y = Y-ubiquitin + X, where both the X-ubiquitin and Y-ubiquitin linkages are thioester bonds between the C-terminal glycine of ubiquitin and a sulfhydryl side group of a cysteine residue.
Identifier: GO:0061631
Parent terms: is a ubiquitin-protein transferase activity; is a ubiquitin-like protein conjugating enzyme activity
